Relations of Homo sapiens EYA4 in curated interaction databases, through Pathway Commons

EYA4 interacts with AAK1 (IntAct/BioGRID) [PMID 27173435]; AATK (IntAct/BioGRID) [PMID 28065597]; ADSL (BioGRID) [PMID 28675297]; AGT (IntAct) [PMID 18202720]; ANAPC2 (BioGRID) [PMID 34079125]; ARRB1 (BioGRID) [PMID 17498700]; BAG3 (BioGRID) [PMID 27432908]; CCDC88A (IntAct/BioGRID) [PMID 27173435]; CIC (BioGRID) [PMID 29844126]; COQ5 (BioGRID) [PMID 27432908]; CPOX (BioGRID) [PMID 28675297]; CRKL (BioGRID) [PMID 28675297]; CRYAA (BioGRID) [PMID 24453475]; DCTPP1 (IntAct/BioGRID) [PMID 27432908, 27880917, 28675297]; DDI2 (BioGRID) [PMID 27432908]; DVL3 (IntAct/BioGRID) [PMID 27173435]; E2F1 (BIND) [PMID 12629508]; EGLN3 (BioGRID) [PMID 26972000]; EIF5A (BioGRID) [PMID 28675297]; EOGT (BioGRID) [PMID 27432908]; ERBB3 (IntAct/BioGRID) [PMID 28065597]; ERC1 (IntAct/BioGRID) [PMID 27880917]; ERCC6 (BioGRID) [PMID 32355176]; EYA1 (BioGRID) [PMID 28675297]; EYA2 (BioGRID) [PMID 28675297].
EYA4 interacts with FHL3 (BioGRID) [PMID 28675297]; FLAD1 (BioGRID) [PMID 28675297]; FN3K (BioGRID) [PMID 28675297]; FOXJ2 (IntAct/BioGRID) [PMID 25609649]; GATA2 (IntAct/BioGRID) [PMID 35140242]; GLO1 (BioGRID) [PMID 27432908]; GLUL (BioGRID) [PMID 28675297]; GNAI1 (BioGRID) [PMID 28675297]; GNAI2 (BioGRID) [PMID 28675297]; GNAQ (BioGRID) [PMID 17498700]; GPHN (BioGRID) [PMID 28675297]; GPX4 (BioGRID) [PMID 28675297]; GRB2 (BioGRID) [PMID 28675297]; GSTA2 (IntAct) [PMID 9814969]; H4C1 (BioGRID) [PMID 30804502]; H4C11 (BioGRID) [PMID 30804502]; H4C12 (BioGRID) [PMID 30804502]; H4C13 (BioGRID) [PMID 30804502]; H4C14 (BioGRID) [PMID 30804502]; H4C15 (BioGRID) [PMID 30804502]; H4C16 (BioGRID) [PMID 30804502]; H4C2 (BioGRID) [PMID 30804502]; H4C3 (BioGRID) [PMID 30804502]; H4C4 (BioGRID) [PMID 30804502]; H4C5 (BioGRID) [PMID 30804502].
EYA4 interacts with H4C6 (BioGRID) [PMID 30804502]; H4C8 (BioGRID) [PMID 30804502]; H4C9 (BioGRID) [PMID 30804502]; HELZ (BioGRID) [PMID 27432908]; HNF1B (IntAct/BioGRID) [PMID 35140242]; KCTD12 (BioGRID) [PMID 28675297]; KRT8 (BioGRID) [PMID 34079125]; LANCL2 (BioGRID) [PMID 28675297]; LUZP1 (IntAct/BioGRID) [PMID 27173435]; MAPK1 (BioGRID) [PMID 28675297]; MAPK1IP1L (BioGRID) [PMID 27432908]; MTMR14 (BioGRID) [PMID 28675297]; NR4A1 (BioGRID) [PMID 33087562]; NUP155 (BioGRID) [PMID 28675297]; OGT (BioGRID) [PMID 28675297]; PAICS (BioGRID) [PMID 28675297]; PFDN2 (IntAct/BioGRID) [PMID 28514442, 33961781]; PFDN5 (BioGRID) [PMID 28675297]; PIP (BioGRID) [PMID 33961781]; PKP2 (BioGRID) [PMID 27432908]; PLEC (IntAct/BioGRID) [PMID 27173435]; POF1B (BioGRID) [PMID 28675297]; PPIP5K2 (IntAct/BioGRID) [PMID 27173435]; PRKAA1 (BioGRID) [PMID 28675297]; PRMT1 (BioGRID) [PMID 28675297].
EYA4 interacts with PTPN11 (IntAct) [PMID 9814969]; QSER1 (IntAct/BioGRID) [PMID 27173435]; RPA2 (IntAct/BioGRID) [PMID 27880917]; RPA3 (IntAct/BioGRID) [PMID 27880917]; SCO1 (BioGRID) [PMID 27432908, 28675297]; SCO2 (BioGRID) [PMID 27432908, 28675297]; SEC24B (IntAct/BioGRID) [PMID 27173435]; SEH1L (BioGRID) [PMID 28675297]; SIX1 (IntAct/BioGRID/HPRD) [PMID 15492887, 26186194, 28514442, 28675297, 33961781]; SIX2 (IntAct/BioGRID) [PMID 27880917, 28514442, 33961781]; SIX4 (IntAct/BioGRID) [PMID 27880917, 28675297]; SIX5 (BioGRID) [PMID 33961781]; SLC25A15 (BioGRID) [PMID 27432908]; SOAT1 (BioGRID) [PMID 27432908]; SOX15 (IntAct/BioGRID) [PMID 35140242]; SP7 (IntAct/BioGRID) [PMID 35140242]; SUPT5H (IntAct/BioGRID) [PMID 27880917]; TLX1 (IntAct/BioGRID) [PMID 35140242]; TRIM31 (BioGRID) [PMID 34650049]; TRIM32 (BioGRID) [PMID 28675297]; TRIM67 (BioGRID) [PMID 36215168]; TRIP6 (BioGRID) [PMID 28675297]; TRPV4 (IntAct) [PMID 32493776]; UBE2D2 (IntAct/BioGRID) [PMID 27173435]; UBQLN2 (BioGRID) [PMID 33277362].
EYA4 interacts with URGCP (IntAct/BioGRID) [PMID 27173435]; VBP1 (BioGRID) [PMID 28675297]; VPS26A (BioGRID) [PMID 28675297]; VPS26B (BioGRID) [PMID 28675297]; VPS29 (BioGRID) [PMID 28675297]; VPS35 (BioGRID) [PMID 28675297].